# FAHFA hydrolase activity

Organism: Homo sapiens
Source: Gene Ontology annotations
Aspect: molecular function
Evidence codes: IEA electronic annotation; IMP mutant phenotype

Catalysis of the hydrolysis of the ester bond in a fatty acid ester of a hydroxy fatty acid (FAHFA), yielding a free fatty acid and a hydroxy fatty acid. FAHFAs are a class of endogenous bioactive signaling lipids in which a fatty acid is esterified to a hydroxyl group on a second fatty acid backbone.

Genes annotated directly (3):
- AIG1 (androgen induced 1): enables, IMP (has input 9-PAHSA) PMID:27018888; IEA
- ADTRP (androgen dependent TFPI regulating protein): enables, IMP (has input 9-PAHSA) PMID:27018888; IEA
- CEL (carboxyl ester lipase): enables, IEA

Identifier: GO:0120573
Synonyms: fatty-acid ester of hydroxy-fatty-acid hydrolase activity
Parent terms: is a carboxylic ester hydrolase activity
